Organism: Caenorhabditis elegans
Source: Alliance of Genome Resources disease annotations
Evidence codes: IEA electronic annotation

Associated genes (1):
- ethe-1 (Metallo-beta-lactamase domain-containing protein): implicated via orthology, IEA based on CG30022 (Dme), ETHE1 (Hsa), Ethe1 (Mmu)

Disease: ethylmalonic encephalopathy
A mitochondrial metabolism disease that is characterized by neurodevelopmental delay and regression, prominent pyramidal and extrapyramidal signs, recurrent petechiae, orthostatic acrocyanosis, and chronic diarrhea; it has material basis in homozygous or compound heterozygous mutation in the ETHE1 gene, which encodes a mitochondrial matrix protein, on chromosome 19q13.
Identifier: DOID:0060640
Synonyms: EE; encephalopathy, petechiae, and ethylmalonic aciduria; Epema Syndrome; syndrome of encephalopathy, petechiae, and ethylmalonic aciduria
Parent terms: is a mitochondrial metabolism disease
